gga-miR-1711
Gallus gallus, miRDB v6.0

Method: targets predicted by MirTarget, scored from 50 to 100; a score above 80 is most likely real

Predicted targets, score 80 to 90 (55):
- RAB21 (RAB21, member RAS oncogene family)
- GNB1L (G protein subunit beta 1 like)
- ARNTL (aryl hydrocarbon receptor nuclear translocator like)
- KLF13 (Kruppel like factor 13)
- TRIM78 (tripartite motif containing 78)
- RCBTB2 (RCC1 and BTB domain containing protein 2)
- ITGB8 (integrin subunit beta 8)
- ISM2 (isthmin 2)
- ACOX1 (acyl-CoA oxidase 1)
- ARFGEF1 (ADP ribosylation factor guanine nucleotide exchange factor 1)
- FER (fer (fps/fes related) tyrosine kinase)
- CD93 (CD93 molecule)
- AMMECR1L (AMMECR1 like)
- BEND4 (BEN domain containing 4)
- LONRF3 (LON peptidase N-terminal domain and ring finger 3)
- PPM1L (protein phosphatase, Mg2+/Mn2+ dependent 1L)
- AHR1A (aryl hydrocarbon receptor 1 alpha)
- EPHA8 (EPH receptor A8)
- SLC12A2 (solute carrier family 12 member 2)
- TPRKB (TP53RK binding protein)
- ROBO2 (roundabout guidance receptor 2)
- ELL2 (elongation factor for RNA polymerase II 2)
- HPS3 (HPS3, biogenesis of lysosomal organelles complex 2 subunit 1)
- NEURL1 (neuralized E3 ubiquitin protein ligase 1)
- WDR33 (WD repeat domain 33)
- CETN2L (centrin 2 like)
- SLC31A1 (solute carrier family 31 member 1)
- TRIM27.1 (tripartite motif containing 27.1, MHCB region)
- VAV3 (vav 3 guanine nucleotide exchange factor)
- ERI1 (exoribonuclease 1)
- TNFAIP3 (TNF alpha induced protein 3)
- KCNS2 (potassium voltage-gated channel modifier subfamily S member 2)
- ARHGAP6 (Rho GTPase activating protein 6)
- TNFSF8 (tumor necrosis factor superfamily member 8)
- GUCD1 (guanylyl cyclase domain containing 1)
- GOSR1 (golgi SNAP receptor complex member 1)
- LPAR4 (lysophosphatidic acid receptor 4)
- CDK6 (cyclin dependent kinase 6)
- MAPK15 (mitogen-activated protein kinase 15)
- COL9A2 (collagen type IX alpha 2 chain)
- SLC35E1 (solute carrier family 35 member E1)
- COL6A3 (collagen type VI alpha 3 chain)
- TBC1D19 (TBC1 domain family member 19)
- FUNDC1 (FUN14 domain containing 1)
- LPP (LIM domain containing preferred translocation partner in lipoma)
- POLD3 (DNA polymerase delta 3, accessory subunit)
- SLC7A2 (solute carrier family 7 member 2)
- EPB41L4B (erythrocyte membrane protein band 4.1 like 4B)
- TSPO (translocator protein)
- TMEM139 (transmembrane protein 139)
- TMEM213 (transmembrane protein 213)
- PROZ (protein Z, vitamin K dependent plasma glycoprotein)
- AARS2 (alanyl-tRNA synthetase 2, mitochondrial)
- GRID2 (glutamate ionotropic receptor delta type subunit 2)
- PPP2R2C (protein phosphatase 2 regulatory subunit Bgamma)

Predicted targets, score 90 to 100 (28):
ADRA1A, BMPR1B, AP2B1, BTBD10, MAN1A1, VCF1, NEXMIF, USP25, ZDHHC17, SLC26A4, KRAS, HPS6, DHRS13, RTN1, CAMK1D, NAT8L, PRKG1, IMPG2, MIB1, CGTL, CREB5, SEMA5A, LAPTM4B, HIPK3, KCTD9,
RNF219, NPAS2, CENPE

Transcript models since retired from RefSeq, score 80 or more (47):
XM_004937860, XM_004937861, XM_004938532, XM_004944775, XM_004944962, XM_004949600, XM_015273644, XM_015276152, XM_015276316, XM_015276317, XM_015276421, XM_015276428, XM_015278219, XM_015278561, XM_015278708, XM_015280708, XM_015280845, XM_015282141, XM_015286366, XM_015287482, XM_015287496, XM_015288648, XM_015290498, XM_015291435, XM_015291436,
XM_015291438, XM_015291439, XM_015291440, XM_015293616, XM_015293944, XM_015296411, XM_015297840, XM_015298528, XM_015298532, XM_015298535, XM_015298548, XM_015298556, XM_015298560, XM_015298564, XM_015298573, XM_015298594, XM_015298603, XM_015298609, XM_015298613, XM_015298618, XM_015298628, XM_429413
